Organism: Homo sapiens
Source: Harmonizome dataset GeneRIF Biological Term Annotations
Set type: biological term
Association: gene-biological term associations from literature-supported statements describing functions of genes
Measurement: association by literature curation

Genes (980):
ABCA1 ABCA10 ABCA7 ABCB4 ABCC1 ABCC2 ABCC3 ABCC6 ABCG1 ABCG2 ABCG4 ABHD5 ACBD3 ACO1 ACVR1C ACVRL1 ADCYAP1 ADD3 ADIPOQ ADIPOR1 ADIPOR2 ADM ADORA2B AEBP1 AFM
AGER AGR2 AGRP AGT AGXT AHI1 AHR AIRE AKR1B10 AKT1 AKT2 ALAS1 ANG ANGPT1 ANKRD1 ANTXR1 ANXA1 ANXA6 AOC3 APC APLN APLNR APOA1 APOA4 APOA5
APOD APOE APOL1 APOM APP AQP1 AQP3 AQP4 AQP7 AR ARF6 ARHGAP35 ARHGAP5 ASB4 ASPH ATAD3A ATAD3B ATF3 ATF4 ATF5 ATF6 ATG101 ATG12P1 ATG3 ATG7
ATM ATP13A2 ATP1A1 ATP2A1 ATP2A2 ATP2B1 ATP2B2 ATP2B3 ATP2C1 ATP5IF1 ATP7B ATP8B1 AUP1 AVP AVPR2 B2M BACE1 BACH1 BAK1 BCL2 BCL2L14 BDH2 BDKRB2 BDNF BEST1
BGN BICD1 BIN1 BIRC5 BLMH BMAL1 BMI1 BMP2 BMP4 BMP7 BMPER BPIFA1 BRCA1 BRCA2 BRS3 BRSK1 BSG CA9 CALCB CALHM1 CALR CAMK2G CAMP CAND2 CAPN1
CASP3 CASR CAV1 CAV2 CCL7 CCN2 CCN6 CCND1 CCP110 CCR2 CCR5 CCR6 CCR7 CCS CD151 CD209 CD36 CD4 CD44 CD46 CD47 CDC20 CDC37 CDH1 CDK7
CDKAL1 CDKN1A CDKN2A CEBPA CERS3 CFH CFL1 CFTR CHAD CHERP CHI3L2 CIB2 CIDEB CIDEC CISH CLDN12 CLDN2 CLEC12A CLN3 CLN6 CLRN1 CLU CNKSR3 CNNM4 CNR1
COIL COMMD1 CP CPA3 CPEB1 CPT1C CR2 CREB3L3 CREB3L4 CRH CRHR1 CRLF1 CRTC2 CSF2 CSF2RA CSNK2A1 CST1 CSTF3 CTC1 CTLA4 CTNNB1 CTNNBIP1 CTSB CTSC CTSD
CTSK CUL3 CXCL10 CXCL12 CXCL13 CXCL8 CXCR3 CYP19A1 CYP24A1 CYP26A1 CYP27A1 CYP46A1 CYP7B1 CYTL1 DAPK1 DCN DCT DDAH1 DDX6 DEGS1 DES DGAT1 DGUOK DHCR24 DHX32
DICER1 DIO1 DIO2 DIO3 DKK1 DLG2 DLK1 DLX3 DMBT1 DMD DMP1 DNAJB1 DOT1L DPP4 DUSP1 DYSF E2F1 EAPP ECM1 EGF EGFR EGR1 EIF2AK2 EIF2AK3 EIF2AK4
EIF4A2 ELAVL1 ELP3 EMILIN1 EMILIN2 ENG ENO1 ENPP1 EPO EPOR ERAP1 ERAP2 ERFE ERG ERN1 ERO1A ERRFI1 ESR1 ESRRA ESRRG ETHE1 F11R F2RL1 F9 FA2H
FAAH FABP5 FAF2 FAM111A FAM20A FAS FASLG FBN3 FBP1 FBXL4 FBXL5 FBXO25 FBXO4 FCGR3A FCN3 FDX1 FGB FGF1 FGF19 FGF2 FGF21 FGF23 FGFR4 FHL2 FIG4
FIS1 FLG FLT1 FLVCR1 FMR1 FNDC5 FOXA1 FOXA2 FOXF2 FOXN1 FOXO1 FOXO3 FOXP1 FOXP3 FSHR FTH1 FTL FURIN FUS FXN FXYD3 G6PC2 G6PC3 G6PD GADD45A
GADD45B GALE GARS1 GAST GATA1 GATA4 GBA1 GDF11 GDF15 GDF3 GH1 GHRL GHSR GIMAP5 GIP GIPR GJA1 GJB1 GJB2 GLIS3 GLRX GLTP GNAQ GNB3 GNMT
GPBAR1 GPR119 GPT2 GPX4 GPX7 GREM1 GRINA GSK3A GSTP1 GTF2I H3-4 HAMP HAX1 HBEGF HCRT HDAC6 HEPH HFE HGF HHEX HIF1A HIF1AN HJV HLA-G HMGB1
HMGCR HMOX1 HMOX2 HNF1A HNF4A HNMT HNRNPC HNRNPD HOMER3 HOPX HOXA13 HPN HPSE HR HRC HSF1 HSP90AA1 HSP90B1 HSPA4L HSPA5 HSPA9 HSPD1 HSPH1 HTR2C HTRA2
HTT IAPP ICAM1 ID1 IFNL3 IFNLR1 IGF1 IGFBP1 IL10 IL15 IL17A IL17B IL18 IL1A IL1B IL1RN IL2 IL21 IL27 IL2RG IL34 IL4 IL5RA IL6 IL6ST
IL7 IL7R INS INSIG1 INSIG2 INSL3 INSR INTS4 IRAK4 IREB2 IRS2 IRX5 ITGA1 ITGB1 ITGB4 ITLN1 ITPKA ITPKC ITPR1 IVNS1ABP JPH2 JUN KCNH1 KCNIP3 KCNJ10
KCNJ11 KCNJ5 KCNK3 KDELR1 KDR KEAP1 KITLG KL KLF11 KLF15 KLF2 KLF4 KLF9 KLHL3 KLK1 KRAS KTN1 LAMA5 LARP4 LAT LBP LCK LCN2 LEP LEPR
LETM1 LIMK1 LIPE LMNA LNPEP LOX LOXL1 LPIN1 LRIG1 LRIG2 LRIG3 LRP1 LRP2 LTF LY75 LYRM1 MAGEE1 MAP2K1 MAP2K2 MAP3K1 MAP3K11 MAP3K20 MAP3K3 MAPK8 MAPK9
MAPKBP1 MAPRE3 MAPT MATN2 MBL2 MC1R MC2R MC3R MC4R MDM2 MECP2 MED1 MED25 MEF2A MEF2C MEIS1 MEPE MGP MGST1 MIB1 MIR133B MIR140 MIR148A MIR155 MIR17
MIR182 MIR183 MIR185 MIR210 MIR33A MIR33B MIR379 MIR382 MIR558 MIR675 MIR92A1 MIR96 MITF MLXIP MMP14 MOG MORC2 MRC1 MRC2 MSRB3 MST1 MST1R MT-CO2 MT1A MT2A
MT3 MTA1 MTBP MTMR4 MTNR1B MTOR MUC16 MUC20 MYC MYO7A NAMPT NCOA4 NDRG2 NES NEURL4 NEWENTRY NFAT5 NFATC4 NFE2L2 NFIA NFKB1 NGFR NHERF2 NKX3-1 NLRP6
NME1 NME2 NMRAL1 NNAT NOD1 NOD2 NOG NOS2 NOS3 NOTCH1 NOX4 NPC1 NPC1L1 NPC2 NPY NR1D1 NR1H2 NR1H3 NR1H4 NR1I2 NR1I3 NR4A1 NR4A2 NR5A1 NR5A2
NRAS NRL NRROS NT5E NUAK1 NUCB2 NUCKS1 NUMB OGFR ONECUT1 OPA1 OPRD1 ORAI1 ORC1 ORM1 OSBPL2 OSBPL8 OSTM1 OTX2 OXSR1 P4HB PABPC1 PACS2 PAEP PANK1
PARK7 PCSK5 PCSK7 PCSK9 PDIA3 PECAM1 PEG10 PER3 PFKFB3 PFKFB4 PGAM2 PGRMC1 PHB1 PHEX PIK3C3 PIK3CA PIKFYVE PIM1 PINK1 PINX1 PKD1 PLCD1 PLCG1 PLET1 PMCH
PNPLA2 PNPLA3 PNPLA6 PNPLA8 PNPT1 POMC POSTN POT1 POU2F3 PPARA PPARD PPARG PPARGC1A PPARGC1B PPIB PPIC PPP1R13L PPP2CA PPP2R5A PPT1 PRDM1 PRDX2 PREX2 PRKAA2 PRKCA
PRKCE PRKCZ PRKD1 PRKDC PRKG1 PRKN PRNP PROC PROCR PSEN1 PSIP1 PTEN PTGDR PTGES PTGFR PTGS1 PTGS2 PTH PTP4A1 PTP4A2 PTPA PTPN1 PTPN12 PTPN2 PTPN22
PTPN6 PTPRC PTX3 PYCARD PYY RAB39B RACK1 RANBP2 RAP1GDS1 RASA3 RASD2 RBL2 RBP1 RBP4 RECQL RELA REM2 REN RETN RGN RIPK1 RNASE1 RNF139 RNF144B RNF146
ROCK1 RORA RPS6KB1 RTN4 RUNX1 RUNX2 RXFP2 RYR1 RYR2 RYR3 S100A1 S100A6 S1PR1 SAA1 SAT1 SCARB1 SCD SCGB1A1 SCN5A SCO1 SDHA SELENON SELENOT SEMA3B SEMA4A
SERPINB13 SERPINB5 SERPINE2 SERPINF1 SFRP5 SFTPA1 SGK1 SGMS1 SGPP1 SH2B1 SH2D1A SHC1 SHH SHOX SIGMAR1 SIK2 SIM1 SIRPA SIRT1 SIRT2 SIRT3 SIRT6 SIT1 SIVA1 SLC10A2
SLC11A2 SLC12A1 SLC12A2 SLC12A3 SLC16A12 SLC16A2 SLC19A1 SLC19A2 SLC1A1 SLC1A2 SLC20A2 SLC22A2 SLC22A5 SLC24A4 SLC24A5 SLC25A12 SLC25A19 SLC25A27 SLC25A6 SLC26A4 SLC2A10 SLC2A4 SLC2A9 SLC30A1 SLC30A4
SLC31A1 SLC34A1 SLC34A2 SLC34A3 SLC38A4 SLC39A1 SLC39A14 SLC39A3 SLC39A4 SLC39A6 SLC39A8 SLC39A9 SLC40A1 SLC44A2 SLC51B SLC5A2 SLC5A6 SLC6A2 SLC6A3 SLC6A4 SLC8A1 SLC8A3 SLC9A1 SLC9A4 SLC9A5
SLC9B2 SLCO1B1 SMAD1 SMAD5 SNCA SNCG SNTA1 SNX10 SOCS3 SOCS7 SOD1 SOD2 SOX2 SOX9 SP1 SPARC SPART SPHK1 SPP1 SPRR3 SRC SREBF1 SREBF2 SRSF6 SRSF7
SSTR2 STARD4 STAT3 STAT5A STC1 STIM1 STIM2 STK17B STK39 STMN1 STRA6 STUB1 STX3 SULT2B1 SUPT3H SURF1 SVEP1 SYK SYN2 TACC1 TAL1 TARDBP TAS2R9 TCF7L2 TCHP
TEK TERC TERF1 TERF2 TERT TET2 TF TFEB TFR2 TFRC TGFB1 TGFB2 TGFB3 TGFBI TGM2 TGM5 THBD THBS1 TIGAR TIMP1 TIMP3 TLR2 TLR3 TLR4 TLR5
TLR7 TLR9 TMBIM1 TMBIM6 TMEM165 TMPRSS6 TMSB4X TNDM TNF TNFAIP3 TNFRSF11B TNFRSF1B TNFSF10 TNFSF11 TNFSF12 TNFSF13B TP53 TP63 TPK1 TRAF4 TRIB3 TRIM39-RPP21 TRPC1 TRPC3 TRPC4
TRPC6 TRPC7 TRPM2 TRPM6 TRPM7 TRPV1 TRPV4 TRPV5 TRPV6 TSC2 TSLP TSPYL2 TTR TUBG1 TWIST2 TWSG1 TXN TXNIP UBE3C UBXN2A UCHL1 UCP3 UGT2B15 UGT2B17 UGT8
ULK1 UPB1 UQCC1 USF1 USP14 UTS2 VAC14 VAPB VCAM1 VDAC1 VDR VEGFA VHL WARS1 WAS WFS1 WHRN WNK1 WNK4 WNT1 WNT3A WNT5A XCL1 XIAP XYLT2
YAP1 ZBTB16 ZC3H12A ZNF512B ZNF676

Set: homeostasis
Any biological process involved in the maintenance of an internal steady state. (Gene Ontology, GO_0042592)
